pancreatic ductal adenocarcinoma
Homo sapiens, Harmonizome dataset DISEASES Text-mining Gene-Disease Association Evidence Scores

A pancreas adenocarcinoma that derives_from pancreatic duct cells. (Human Disease Ontology, DOID_3498)

Set type: disease
Association: gene-disease associations from automated text-mining of biomedical literature
Measurement: association by text-mining

Genes (433):
NRAS, KRAS, HRAS, SMAD4, MSLN, S100P, TP53, BHLHA15, EML1, MUC1, MIR217, CDH1, CLDN18, MIR21, CDKN2A, PARPBP, MUC4, PTF1A, GLI1, L1CAM, SLC29A1, PROM1, SHH, MUC2, MUC5B,
AKT1, NUPR1, CTSE, SFN, ZEB1, NOTCH1, TTLL4, NES, ERICH1, S100PBP, ZC3H7A, MIR10B, AGR2, RGL3, SLC35F6, EGFR, SRC, LGALS9C, MTOR, TRIM29, ANKRD22, HDAC1, CLDN4, FSCN1, BEND4,
SMO, BRCA2, RALB, MUC6, ERBB2, DCLK1, AKT2, ACTR1A, CD24, CD44, EZH2, SOX9, CCND1, STAT3, TFPI2, RNF13, FSCN3, MMP7, QSOX1, LGALS1, LAS1L, BRSK2, ZHX2, FSCN2, TNFSF10,
S100A6, S100A4, CDX2, USP9X, RGL2, S100A2, MIR211, NOP14, TOM1L1, TBX4, SEL1L, ANXA8, DCK, HDAC9, MMP9, ARMC3, MMP14, TGFBR2, REG3A, PNLIPRP1, LUM, LOX, SPARC, SMAD6, SMAD2,
HOXB7, ACTR1B, ELAVL1, LHX2, SPP1, PRSS1, BIRC5, EPHB2, GNAS, TGFB1, NR5A2, DYRK1B, PSMD11, PRG1, EZR, MAP4K4, PLAU, VEGFA, PLEC, GLI2, IER3, PTEN, NRP1, RNF43, ATM,
CDKN1A, CLIC3, PEX6, ANXA2, CDC42BPA, PSMA3, TGM2, CHGA, LGALS3, SERPINB5, SLC28A1, HMGA2, NMI, MDM2, REG4, PSMB2, UQCRB, CLEC4D, TULP3, MMP2, SENP3, MUC16, YAP1, MET, ECT2,
PTGS2, FGFR2, RALA, ASAP2, VHL, EBAG9, CPEB4, TIPIN, SMAD7, CUZD1, CBX4, ZEB2, ADAM9, HTATIP2, PSCA, ECH1, SNIP1, BNIP3, EPHA5, ABL2, BMI1, CAP1, KLF4, SKP2, GABRP,
IGF1R, MYO10, KRT20, PSMC3, TMPRSS4, PLOD3, FASN, KRT7, GADD45GIP1, AMBRA1, SOX2, MAPK3, DESI2, EIF4EBP1, CLDN7, ZNF135, NOTCH2, SLC28A3, SLC39A4, NOTCH2NLA, USP11, ABCG2, ZG16B, HIPK1, BTF3,
GPC1, EPHA2, TBX1, KRT19, MBOAT2, SNED1, CDA, CCN2, JUN, CD101, SIN3B, DOHH, MAP3K2, FOXP3, LIN28B, NALCN, SH3GLB1, HMGB2, IRAG1, WNK2, RRM2, PALB2, CAV1, CHRNA4, EPHA3,
NTF4, HDAC2, PRDX4, TTL, ROBO1, ADAM17, EPHA7, PTMS, NANOG, EDIL3, PDCD4, TYMP, EIF2AK3, EPHA1, MKNK2, MAP3K10, CX3CR1, RAC3, SPAM1, CTNNB1, CDH2, MIR192, CHRDL2, RAC1, ALB,
XIAP, ABCC10, ACIN1, CIZ1, KRT8, MAST4, AZGP1, NACC1, MAP3K14, HPSE, ARID2, AGTR1, TP53INP1, MUC17, CLDN1, SPOCK1, NSD3, H3-7, SMAD3, VEGFD, TRAP1, CEACAM5, TNFRSF10B, ESRP1, H3-3A,
H3-3B, KDM2B, CLEC4A, CST6, FOXM1, CRABP2, COL6A3, LOXL2, EPHA4, NTS, TRIM33, PRKD1, MAPK8IP1, PRRX1, ONECUT1, KIF20A, RBBP6, UGT8, TNFRSF10A, EXOC2, RALBP1, LUZP4, PCNA, REG1B, BAX,
LAMC2, FN1, CDC25B, INS, CHEK1, CX3CL1, DUSP6, AREG, IGF1, VEGFC, IGF2, GLYAT, CCND2, USP22, SLC22A11, PIK3CA, DLL4, E2F8, PCBP1, MIR210, PDSS1, MAGEA6, FOXL1, CTDSPL, CCL2,
WASL, CASP3, CD151, FERMT2, TNFRSF10D, MTA2, GGT2P, MAL2, SIRT1, CD40, EREG, DAXX, DPYSL3, MUC13, RRM1, GDF15, MIR212, PHLPP2, DES, SPARCL1, CRK, MNX1, HEY1, ASAP1, DNMT1,
KRT17, CBX7, NLRP2, PRELP, TIMP1, VNN1, PPP2R2A, RAP2A, CD34, ENO1, CXCL12, LTBP4, HNF1B, RRAS2, CTSZ, ABCC1, ICMT, FGF7, TMPRSS3, RALGDS, EFNA3, RPS6, RPS6KB1, HOXB3, PXN,
ARID1A, KISS1, BMAL1, HOXB1, TEAD2, MVP, DSTN, CTBP2, TGFBR1, ERBB3, CTSB, PLXNB1, PLSCR1, MIR221, MIR31, HNRNPA2B1, CTNND1, FOXA1, ACTN4, CALU, PTTG1, RXRA, FXYD3, UNC5C, EEF2K,
SST, TNFRSF10C, CTSL, HMGB1, LDHA, CCAR2, IGF2BP3, MSX2, LDB1, ROBO4, BCL2L1, PLIN3, VAV1, PEBP1, TTK, CGB7, CGB5, CGB3, CGB8, CHGB, SYP, PTHLH, IFNA21, IFNA17, SSTR2,
ENO2, CALB2, KRT5, TERT, IFNA2, GGT1, NCAM1, GAST
